increased heart weight
Mus musculus (genes given as human orthologs), Harmonizome dataset MPO Gene-Phenotype Associations

greater than average weight of the heart compared to controls (Mammalian Phenotype Ontology, MP_0002833)

Link: http://www.informatics.jax.org/searches/Phat.cgi?id=MP:0002833
Set type: phenotype
Association: gene-phenotype associations from phenotyping studies of knockout mice
Measurement: association by various assays depending on phenotype

Genes (127):
- ABL1 (ABL proto-oncogene 1, non-receptor tyrosine kinase)
- ACE (angiotensin I converting enzyme)
- ACE2 (angiotensin converting enzyme 2)
- ACTN4 (actinin alpha 4)
- ADAM17 (ADAM metallopeptidase domain 17)
- ADGRF5 (adhesion G protein-coupled receptor F5)
- AGTR1 (angiotensin II receptor type 1)
- AHR (aryl hydrocarbon receptor)
- AMER1 (APC membrane recruitment protein 1)
- ANK1 (ankyrin 1)
- ANKRD26 (ankyrin repeat domain 26)
- APOE (apolipoprotein E)
- ASNS (asparagine synthetase (glutamine-hydrolyzing))
- ATP2A2 (ATPase sarcoplasmic/endoplasmic reticulum Ca2+ transporting 2)
- ATP8A1 (ATPase phospholipid transporting 8A1)
- BABAM2 (BRISC and BRCA1 A complex member 2)
- BLOC1S1 (biogenesis of lysosomal organelles complex 1 subunit 1)
- CACNA1C (calcium voltage-gated channel subunit alpha1 C)
- CACNB3 (calcium voltage-gated channel auxiliary subunit beta 3)
- CASQ2 (calsequestrin 2)
- CD28 (CD28 molecule)
- CDKN1B (cyclin dependent kinase inhibitor 1B)
- CKM (creatine kinase, M-type)
- CNOT3 (CCR4-NOT transcription complex subunit 3)
- COX7A1 (cytochrome c oxidase subunit 7A1)
- CSRP3 (cysteine and glycine rich protein 3)
- CTNNA3 (catenin alpha 3)
- CYP11B2 (cytochrome P450 family 11 subfamily B member 2)
- DRD5 (dopamine receptor D5)
- DUSP6 (dual specificity phosphatase 6)
- EPAS1 (endothelial PAS domain protein 1)
- EPO (erythropoietin)
- ESR2 (estrogen receptor 2)
- FABP3 (fatty acid binding protein 3)
- FKBP1A (FKBP prolyl isomerase 1A)
- FKBP1B (FKBP prolyl isomerase 1B)
- FSTL3 (follistatin like 3)
- FXYD1 (FXYD domain containing ion transport regulator 1)
- GATA5 (GATA binding protein 5)
- GLA (galactosidase alpha)
- GNAS (GNAS complex locus)
- GPI (glucose-6-phosphate isomerase)
- GRB14 (growth factor receptor bound protein 14)
- GSTO2 (glutathione S-transferase omega 2)
- GUCY2C (guanylate cyclase 2C)
- GYS1 (glycogen synthase 1)
- HBEGF (heparin binding EGF like growth factor)
- HEY2 (hes related family bHLH transcription factor with YRPW motif 2)
- HMOX1 (heme oxygenase 1)
- HOPX (HOP homeobox)
- HPRT1 (hypoxanthine phosphoribosyltransferase 1)
- HSD11B2 (hydroxysteroid 11-beta dehydrogenase 2)
- IDUA (alpha-L-iduronidase)
- IGF2 (insulin like growth factor 2)
- IGF2R (insulin like growth factor 2 receptor)
- ITGB3 (integrin subunit beta 3)
- KCNMB1 (potassium calcium-activated channel subfamily M regulatory beta subunit 1)
- KCNN4 (potassium calcium-activated channel subfamily N member 4)
- KCNQ1 (potassium voltage-gated channel subfamily Q member 1)
- KLF3 (KLF transcription factor 3)
- KLK3 (kallikrein related peptidase 3)
- LAMP2 (lysosome associated membrane protein 2)
- LDB3 (LIM domain binding 3)
- LDHA (lactate dehydrogenase A)
- LEP (leptin)
- LTA (lymphotoxin alpha)
- LTBP4 (latent transforming growth factor beta binding protein 4)
- MARVELD2 (MARVEL domain containing 2)
- MSTN (myostatin)
- MTUS1 (microtubule associated scaffold protein 1)
- MYBPC3 (myosin binding protein C3)
- MYL2 (myosin light chain 2)
- MYLK3 (myosin light chain kinase 3)
- MYO6 (myosin VI)
- NCOR1 (nuclear receptor corepressor 1)
- NDUFS3 (NADH:ubiquinone oxidoreductase core subunit S3)
- NDUFS6 (NADH:ubiquinone oxidoreductase subunit S6)
- NEDD4L (NEDD4 like E3 ubiquitin protein ligase)
- NEK6 (NIMA related kinase 6)
- NOS3 (nitric oxide synthase 3)
- NPPA (natriuretic peptide A)
- NPR1 (natriuretic peptide receptor 1)
- PABPC4 (poly(A) binding protein cytoplasmic 4)
- PAPPA2 (pappalysin 2)
- PDLIM5 (PDZ and LIM domain 5)
- PFKM (phosphofructokinase, muscle)
- PKD1 (polycystin 1, transient receptor potential channel interacting)
- PLA2G4A (phospholipase A2 group IVA)
- PLN (phospholamban)
- PNPLA2 (patatin like domain 2, triacylglycerol lipase)
- POLG (DNA polymerase gamma, catalytic subunit)
- PPARGC1A (PPARG coactivator 1 alpha)
- PPP1R3C (protein phosphatase 1 regulatory subunit 3C)
- PTGS2 (prostaglandin-endoperoxide synthase 2)
- PTPN11 (protein tyrosine phosphatase non-receptor type 11)
- RAF1 (Raf-1 proto-oncogene, serine/threonine kinase)
- RCAN1 (regulator of calcineurin 1)
- RRAD (RRAD, Ras related glycolysis inhibitor and calcium channel regulator)
- RYR2 (ryanodine receptor 2)
- SFRP1 (secreted frizzled related protein 1)
- SIRT2 (sirtuin 2)
- SIRT7 (sirtuin 7)
- SLC25A4 (solute carrier family 25 member 4)
- SLC2A4 (solute carrier family 2 member 4)
- SMARCA1 (SNF2 related chromatin remodeling ATPase 1)
- SMTN (smoothelin)
- SOD2 (superoxide dismutase 2)
- SPEG (striated muscle enriched protein kinase)
- SPNS1 (SPNS lysolipid transporter 1, lysophospholipid)
- TBC1D2B (TBC1 domain family member 2B)
- TBC1D4 (TBC1 domain family member 4)
- THBS4 (thrombospondin 4)
- TIMP4 (TIMP metallopeptidase inhibitor 4)
- TNF (tumor necrosis factor)
- TNNI3 (troponin I3, cardiac type)
- TP53 (tumor protein p53)
- TPM1 (tropomyosin 1)
- TRIM55 (tripartite motif containing 55)
- TRIM63 (tripartite motif containing 63)
- TTN (titin)
- VDR (vitamin D receptor)
- VEGFB (vascular endothelial growth factor B)
- WHRN (whirlin)
- XIRP2 (xin actin binding repeat containing 2)
- XYLB (xylulokinase)
- ZFPM1 (zinc finger protein, FOG family member 1)
- ZMPSTE24 (zinc metallopeptidase STE24)
